Organism: Homo sapiens
Source: Harmonizome dataset COMPARTMENTS Curated Protein Localization Evidence Scores
Set type: cellular component
Association: protein-cellular component associations by integrating evidence from manual literature curation
Measurement: association by literature curation

Genes (2):
DLAT, PDK2

Gene list: mitochondrial pyruvate dehydrogenase complex
Complex that carries out the oxidative decarboxylation of pyruvate to form acetyl-CoA in eukaryotes; includes subunits possessing three catalytic activities: pyruvate dehydrogenase (E1), dihydrolipoamide S-acetyltransferase (E2), and dihydrolipoamide dehydrogenase (E3). The This Eukaryotic form usually contains more subunits than its bacterial counterpart; for example, one known complex contains 30 E1 dimers, 60 E2 monomers, and 6 E3 dimers as well as a few copies of pyruvate dehydrogenase kinase and pyruvate dehydrogenase phosphatase. (Gene Ontology, GO_0005967)
